Organism: Homo sapiens
Source: ChEA3 tissue library, lung
Content: genes co-expressed with the factor in samples of this tissue

Co-expressed genes (300):
CT45A8, ZNF676, PLK5, CT45A9, TDRD9, RP13-492C18.2, UBA6, BNIP3P9, ZNF560, RP11-21I4.2, OR13Z1P, BNIP3P24, NF2, ZNF525, RNF113B, ZNF432, CT45A2, CILP2, ZNF43, SHOC1, CTD-2245F17.3, PALS1, BNIP3P22, TEX15, ZNF528,
ANLN, ZNF880, ZNF732, ZNF736, ZNF727, RP11-478C6.6, XAGE1B, ZNF702P, RIMBP3C, MTATP6P16, OR13Z2P, ZNF544, ZNF107, ZNF833P, ZNF681, BNIP3P39, ARF4P3, RP11-154P18.2, AACSP1, ERCC6, GLS, MTCO2P16, CEP164, ZNF28, ZNF606,
UHMK1, ZNF680, ZNF559-ZNF177, BNIP3P29, BNIP3P17, RAP1GAP2, CT45A1, SLC26A6, CTD-2540L5.9, BRIP1, ANKRD13A, THOC5, PRR14L, ZNF417, RP1-209B9.2, RP3-344J20.1, ZNF845, PLEKHG4, VN2R19P, SMC1B, MGA, KDM2A, TMED8, RASAL2, TASOR2,
CTD-2331H12.5, DIP2B, ZNF714, ZNF730, LIMA1, RP11-210N13.1, RP11-857B24.2, HEATR1, ZNF85, ZNF418, BNIP3P42, AC006130.4, ERVV-2, MTRNR2L6, U2SURP, SLF2, CTD-2561J22.2, ALKBH8, ERVV-1, CTD-2331H12.8, ZNF135, PCDHA7, ZNF274, ZNF229, ZNF883,
ZNF254, ERBIN, HSPD1P11, ZNF761, MICAL3, TRIO, WNT9A, NUP205, EPG5, ZNF468, DNMT1, RPEP2, FER1L4, VN1R37P, PES1, AC119403.1, ZNF460, NEU3, TAB3, ZNF93, DYNC2H1, UHRF1, ATP10D, YBX1P8, OR6L2P,
NAA30, TRIM60P17, AC008268.2, PHLDB2, ZNF114, RPL9P16, GBX1, ZNF808, EIF4A1, VN1R85P, BNIP3P10, ZNF121, MTND5P31, RLIM, ATP11C, MTCO2P32, PTPRS, ZIK1, CRYBG3, AC009310.1, DHRS2, RIF1, NUP155, ZNF610, ZNF626,
PCNX1, ZNF354C, MYBL1, TRIM55, SIX4, ANKRD33, FRYL, MTRNR2L1, ZNF160, VN1R28P, XAGE1A, ATR, CYP1B1, NUP133, AC006548.26, TASOR, PCDHGB9P, DYNC1H1, ESPNL, DICER1, ZNF551, TIGD7, RP11-508N12.3, BNIP3P8, SLC5A4,
GATAD2A, ZFP28, CGB8, DNAJC13, ITCH, RP11-219A15.1, ANAPC1, ZNF726, MEIOB, RP3-405J10.5, ZNF91, CEP295, ENAH, HUWE1, RP11-255H23.2, KNL1, RASA1, FANCM, ZFP90, OR7M1P, CHD8, ART2P, IMPDH2, PRPS2, CTC-325H20.7,
RANBP2, MTRNR2L8, TTI1, PCDHGB3, PYGL, ZNF887P, OGT, ARFGEF1, ZNF317, SLC25A36P1, PPP2R5E, RHEBP3, HIF1A, KNTC1, NBPF9, CENPE, SELENOI, NBPF8, CT83, PDCD11, NETO2, AHCTF1, WDR36, SMARCA4, CIMAP1D,
CATSPERT, CALB2, TWF1, ZNF559, MDN1, ZNF542P, KIAA0753, ANKIB1, HYCC1, DLG1, TRMT1, MTR, TRIM6, NBPF20, TJP2, ZNF772, UAP1, PDP1, ICE1, G3BP1, ZNF304, PRSS23, TSR1, MTX3, GEMIN5,
MTRNR2L12, STK35, MFN1, PCNX4, UBR5, BNIP3P20, RBAK, CTB-60B18.15, ZNF625, OSBPL3, PRDX3P4, URGCP, CTC-260E6.12, NOTCH2, CCDC185, HMGB3P21, CDK13, PGM2, CGB1, ATG2B, SF3B3, TNPO2, ECSIT, HLTF, MAVS,
GUSBP6, ZNF266, NBPF14, NHS, ZNF738, RALGAPB, CLOCK, ZNF814, RP11-608O8.2, NCBP1, MTND2P4, ZNF724, ZC3H14, TOP3A, DBF4, ZZZ3, IQGAP3, CCT3, DOCK11P1, SLC9A7, PAK2, CGB7, RFC1, SLC30A9, ZFYVE26

Transcription factor: ZNF841 (zinc finger protein 841)
